# SP8 (Sp8 transcription factor)

Organism: Homo sapiens
Source: ChEA3 tissue library, heart
Content: genes co-expressed with the factor in samples of this tissue

Co-expressed genes (300):
HS3ST4 SKOR2 NOVA2 POU3F2 STUM ZFHX3 ONECUT2 HOXC12 ZIC5 DCD POU3F3 PNLIP CELA3A GSG1L BMP10 RP11-17E4.1 TYRO3P AMY2A CSH2 AC124312.1 CSH1 CIMAP1A TSPAN7 PNLIPRP2 RP11-49K24.9
TMPPE FEZF2 RP11-574F21.3 CPA1 TSPYL1 RP11-748H22.1 SOX1 DDX43P1 HMGCS2 BRD7P4 CLPS GULOP PGAM1P11 FOXB2 NPAS3 PLIN2 PSMA6P1 CELA2A HIPK1 RP11-115P21.1 SAMD13 MARS2 CEBPA MEX3D CTRB2
CCR7 ZNF75BP NOP9 CCL24 IGHV3-33 SLC25A6P3 PLIN4 SDC4 ZNF652P1 KLF4P1 IGHV1-69-2 TSPYL5 TCP11L2 RP11-624D20.1 ANKRD30BL BANF1P1 RPL7L1P2 RP11-674I16.1 PPIHP1 CH17-224D4.1 CLPB BTBD9 IRF8 ATP9A H1-2
AC007919.19 GH2 FAM120C STAB1 CD163L1 CH17-60O17.5 PSMD8P1 SLC20A2 RP11-462B18.1 RP11-160A9.3 PCDHGA2 GP2 MYL6BP1 RP11-430C7.2 VPS18 HNRNPLP2 KLF15 PTTG1P1 CTD-2140B24.4 XXBAC-BPG246D15.9 RGS9BP TRIM35 AC003989.4 CIPC NDUFA3P2
PNPO RPL7L1P3 IGHV1-2 ATP5MKP1 UBA52P8 CDY4P C22orf15 GNL3L RP11-809N8.6 AC104651.2 HRNR RP11-629O1.3 RP11-8L18.3 FBXO21 RP1-229K20.5 RP11-177C12.4 GPM6A RP11-89K10.2 ZZEF1 KPNA6 ZNF460 GJA6P CPT1B POLRMT MARK2P8
LCMT2 HMGN1P36 KLHL36 RP11-63K6.1 RNF103-CHMP3 SYS1 STAT3 NAT10 CENPB AC011330.5 USP9YP28 EIF4A1P8 MTOR ZNF324 KBTBD4 NT5C1A LRRC47 PLIN1 CYP1A1 KLF11 RP11-250H24.6 COX10 BCL2L13 WDR37 MS4A5
KLK3 ETV3 AQP3 PLCG2 GCN1 C1QC HACL2 AMFR AC005943.2 DNAJC16 DYNC1H1 ZNF805 ITGAM MOCS1 PRPF8 GTF3C1 INSR SLC39A14 ALKBH5 RP5-1022E24.6 OR7A19P ACSL1 NEIL2 CTC-479C5.11 LMTK2
RP1-168P16.3 LPCAT3 CRKL INTS5 RELL1 FARS2 CD5 RP11-11C20.1 CDYL RPUSD2 SIGLEC1 CTD-2547E10.3 SBF1P1 TRAP1 SEZ6 HADHA PPP1R26P1 RPL3P6 PCDHGA3 RP11-220I1.4 DHX16 UBE3B EXOSC6 ACOX3 RP5-1041C10.3
DCUN1D3 H2AC20 AGO1 TXNIP ZFYVE26 STYXL2 S1PR2 ABHD2 POR FASTKD4 PFKFB2 CNDP2 MAFB SOCS7 BORCS5 PGAM5 ZNF8-ERVK3-1 PGAM1P6 DDX28 STBD1 MIEF2 PES1P2 NUP210L TGFBRAP1 ACSS1
CSHL1 AL513412.1 KARS1P1 FOXF2 CD4 U51561.1 TINAG CES2 RP11-775J23.2 ODCP ACSS2 IGHV3-11 RP11-506H20.2 SCFD2 HMGN1P7 NDUFB4P11 FAM197Y7 TRAV19 FCSK RP4-809F4.1 GUCD1 CTDP1 TMED8 PRMT1P1 LARGE1
GEMIN5 DHX30 PLSCR2 UBE3C FEM1A ACKR1 NUDT4B NUDT4P2 MUL1 CSF1R ZNF835 LONRF2 AGPAT2 SLC49A4 RPUSD4 IRF6 TRARG1 IPPK SNX19 CELA3B C11orf42 RP11-241F15.10 SLC2A4 PAQR9 URB2
C20orf144 CCND2 GAPDHP61 RP11-134E15.1 AKT2 HPS6 AC007679.4 RP11-45M22.4 INPP4A ZNF787 URGCP RP11-126O22.9 IGHV1-18 EIF4EBP2 LIPE RPS3P7 GAS7 RFFL CH507-9B2.5 DUS3L MKRN5P PSEN2 OLFML2A VANGL1 RETSAT
